GO term: vesicle fusion with Golgi apparatus
Species: Dictyostelium discoideum
Database: Gene Ontology annotations
Description: The joining of the lipid bilayer membrane around a vesicle to the lipid bilayer membrane around the Golgi.
Identifier: GO:0048280
Parent terms: is a vesicle fusion; is a Golgi organization; part of Golgi vesicle transport
Aspect: biological process
Evidence codes: IBA biological aspect of ancestor; IEA electronic annotation

Genes annotated directly (3):
- DDB_G0269942 (hypothetical protein): involved in, IBA
- DDB_G0275331 (hypothetical protein): involved in, IEA
- yipf5 (Yip1 domain-containing protein): involved in, IBA
